Organism: Mus musculus
Source: miEAA, miRPathDB GO Biological process mature

microRNAs (3):
mmu-miR-1a-3p, mmu-miR-206-3p, mmu-miR-222-3p

microRNA set: maturation of LSU-rRNA from tricistronic rRNA transcript (SSU-rRNA 5.8S rRNA LSU-rRNA)
